Gene list: parg
Species: Homo sapiens
Database: Harmonizome dataset GeneRIF Biological Term Annotations
Description: poly (ADP-ribose) glycohydrolase. Poly(ADP-ribose) glycohydrolase (PARG) is the major enzyme responsible for the catabolism of poly(ADP-ribose), a reversible covalent-modifier of chromosomal proteins. The protein is found in many tissues and may be subject to proteolysis generating smaller, active products. Several transcript variants encoding different isoforms have been found for this gene. [provided by RefSeq, Jan 2015] (NCBI Entrez Gene Database, 8505)
Set type: biological term
Association: gene-biological term associations from literature-supported statements describing functions of genes
Measurement: association by literature curation

Genes (9):
- ADPRS (ADP-ribosylserine hydrolase)
- AKT1 (AKT serine/threonine kinase 1)
- FMR1 (fragile X messenger ribonucleoprotein 1)
- LMNA (lamin A/C)
- PARG (poly(ADP-ribose) glycohydrolase)
- PARP1 (poly(ADP-ribose) polymerase 1)
- RARA (retinoic acid receptor alpha)
- RARB (retinoic acid receptor beta)
- SPI1 (Spi-1 proto-oncogene)
